Organism: Macaca mulatta
Source: Gene Ontology annotations
Aspect: biological process
Evidence codes: IEA electronic annotation

Genes annotated directly (1):
- VIL1 (villin 1): involved in, IEA

GO term: cytoplasmic actin-based contraction involved in cell motility
The actin filament-based movement by which cytoplasmic actin filaments slide past one another resulting in a contraction that propels the cell from one place to another.
Identifier: GO:0060327
Parent terms: is a actin-mediated cell contraction; part of cell motility
